Pathway: γ-glutamyl cycle
Species: Mus musculus
Database: MouseCyc, ConsensusPathDB

Genes (10):
Ggt6, Gss, Gclc, Gclm, Oplah, Anpep, Ggt1, Ggt7, Ggt5, Ggct
